Organism: Sus scrofa
Source: Gene Ontology annotations
Aspect: biological process
Evidence codes: IEA electronic annotation

Genes annotated directly (3):
- SLC39A8 (solute carrier family 39 member 8): involved in, IEA
- ABCB6 (ATP binding cassette subfamily B member 6): involved in, IEA
- SLC11A1 (solute carrier family 11 member 1): involved in, IEA

GO term: cellular detoxification of cadmium ion
Any process that reduces or removes the toxicity of cadmium cations in a cell. These include transport of cadmium cations away from sensitive areas and to compartments or complexes whose purpose is sequestration.
Identifier: GO:0098849
Parent terms: is a detoxification of cadmium ion; is a cellular detoxification of metal ion; part of cellular response to cadmium ion
